# HP_BILATERAL_TONIC_CLONIC_SEIZURE_WITH_FOCAL_ONSET

Organism: Homo sapiens
Source: MSigDB 2026.2.Hs, Human Phenotype Ontology

Bilateral tonic-clonic seizure with focal onset. A bilateral tonic-clonic seizure with focal onset is a focal-onset seizure which progresses into a bilateral tonic-clonic phase. [https://orcid.org/0000-0002-0736-9199, PMID:28276060, PMID:28276064]

Members (59):
ADAM22, AHDC1, ATP1A2, ATP6V0C, CEP85L, CNTNAP2, EHMT1, EPM2A, FIG4, GABRG2, GAL, GRIN2A, IER3IP1, KCNB1, KCNH5, KCNJ11, KCNMA1, KCNQ2, KCNQ3, KCNT1, KCTD7, KDM6A, KLHL20, KMT2D, LGI1,
MAST3, MDGA2, MICAL1, MTFMT, NHLRC1, PACS2, PDSS2, PIGA, PLCB1, POLG, PPFIBP1, PPP2CA, PRRT2, PSAP, PUS3, RELN, RNU2-2, SCN1A, SCN2A, SCN8A, SLC12A5, SLC22A5, SLC25A22, SLC38A3, SRPX2,
STXBP1, SZT2, TBC1D24, TBCK, TMEM63B, TRIM8, UNC13A, WWOX, ZFHX3

Exact source: HP:0007334
